UHRF1 (Homo sapiens): relations recorded in MSigDB transcription factor motif sets

UHRF1 has its expression controlled by HNF1A; LEF1; POU1F1.